GO term: positive regulation of dephosphorylation
Species: Bos taurus
Database: Gene Ontology annotations
Description: Any process that activates or increases the frequency, rate or extent of removal of phosphate groups from a molecule.
Identifier: GO:0035306
Synonyms: up regulation of dephosphorylation; up-regulation of dephosphorylation; upregulation of dephosphorylation
Parent terms: is a regulation of dephosphorylation; is a positive regulation of phosphate metabolic process
Regulates: positively regulates dephosphorylation
Aspect: biological process
Evidence codes: IEA electronic annotation

Genes annotated directly (1):
- SRC (SRC proto-oncogene, non-receptor tyrosine kinase): involved in, IEA
